Organism: Drosophila melanogaster
Source: Alliance of Genome Resources curated wild-type expression

Genes expressed here (13):
- Tsp74F (Tetraspanin 74F): (embryonic stage 14, RNA in situ); (embryonic stage 13, RNA in situ); 2 more
- CG43394 (uncharacterized protein): (embryonic stage 15, RNA in situ); (embryonic stage 13, RNA in situ); 2 more
- drm (drumstick): (embryonic stage 14, RNA in situ); (embryonic stage 15, RNA in situ); 2 more
- CG4678 (uncharacterized protein): (embryonic stage 14, RNA in situ); (embryonic stage 13, RNA in situ); 2 more
- kraken (kraken): (embryonic stage 13, RNA in situ); (embryonic stage 16, RNA in situ); 2 more
- Est17: (embryonic stage 15, RNA in situ); (embryonic stage 14, RNA in situ); 2 more
- sob (sister of odd and bowl): (embryonic stage 14, RNA in situ); (embryonic stage 13, RNA in situ); 2 more
- shg (shotgun): (embryonic stage 16, RNA in situ); (embryonic stage 14, RNA in situ); 2 more
- CG8303 (uncharacterized protein): (embryonic stage 15, RNA in situ); (embryonic stage 14, RNA in situ); 2 more
- blo (bloated): (embryonic stage 15, RNA in situ); (embryonic stage 14, RNA in situ); 2 more
- CG7997 (uncharacterized protein): (embryonic stage 13, RNA in situ); (embryonic stage 16, RNA in situ); 2 more
- CG30427 (uncharacterized protein): (embryonic stage 14, RNA in situ); (embryonic stage 15, RNA in situ); 2 more
- Pitslre (pitslre): (embryonic stage 15, RNA in situ); (embryonic stage 13, RNA in situ); 2 more

Structure: embryonic precursor of adult foregut
Imaginal cell, set aside during embryonic development, that will give rise to the adult posterior foregut. These cells are found in a ring at the anterior part of the proventriculus, the foregut imaginal ring.
Identifier: FBbt:00005611
Synonyms: adult foregut precursor
Parent terms: is a somatic precursor cell; is a anterior ectoderm derivative; part of foregut imaginal ring
